microRNA set: CCGUCGG
Species: Gallus gallus
Database: miEAA, miRBase Seed family mature

microRNAs (1):
- gga-miR-1557
